Disease: combined oxidative phosphorylation deficiency 51
Species: Rattus norvegicus
Database: Rat Genome Database disease ontology annotations
Description: A combined oxidative phosphorylation deficiency that has material basis in homozygous or compound heterozygous mutation in the PTCD3 gene on chromosome 2p11.2.
Identifier: DOID:0112137
Synonyms: COXPD51; PTCD3-RELATED CONDITION
Parent terms: is a autosomal recessive disease; is a combined oxidative phosphorylation deficiency
Evidence codes: ISO sequence orthology

Genes annotated directly (1):
- Ptcd3 (Pentatricopeptide repeat domain 3): ISO from OMIM; ISO from ClinVar PMID:25741868
